muscle myosin complex
Mus musculus, Gene Ontology annotations

A filament of myosin found in a muscle cell of any type.

Identifier: GO:0005859
Parent terms: is a myosin II complex; part of contractile muscle fiber
Aspect: cellular component
Evidence codes: IDA direct assay; IEA electronic annotation; ISO sequence orthology; TAS traceable author statement

Genes annotated directly (6):
- Myh1 (myosin, heavy polypeptide 1, skeletal muscle, adult): part of, IEA; ISO PMID:18310078
- Myh11 (myosin, heavy polypeptide 11, smooth muscle): part of, IDA PMID:10854329; IDA PMID:11715025; IEA
- Myh2 (myosin, heavy polypeptide 2, skeletal muscle, adult): part of, ISO PMID:18310078
- Myh6 (myosin, heavy polypeptide 6, cardiac muscle, alpha): part of, ISO
- Myh7 (myosin, heavy polypeptide 7, cardiac muscle, beta): part of, ISO
- Ttn (titin): part of, TAS PMID:2129545
